histone H4K20me methyltransferase activity
Sus scrofa, Gene Ontology annotations

Catalysis of the reaction: N(6)-methyl-L-lysyl(20)-[histone H4] + S-adenosyl-L-methionine = H+ + N(6),N(6)-dimethyl-L-lysyl(20)-[histone H4] + S-adenosyl-L-homocysteine. This reaction is the addition of a methyl group to the monomethylated lysine residue at position 20 of histone H4, producing H4K20me2.

Identifier: GO:0140941
Synonyms: histone H4 methyl lysine(20) N-methyltransferase activity (H4-K20 specific); histone H4K20me methylase activity
Parent terms: is a histone H4K20 methyltransferase activity
Aspect: molecular function
Evidence codes: IEA electronic annotation

Genes annotated directly (3):
- KMT5B (lysine methyltransferase 5B): enables, IEA
- KMT5C (lysine methyltransferase 5C): enables, IEA
- TP53BP1 (tumor protein p53 binding protein 1): enables, IEA
